PIP(18:1(11Z)/20:3(5Z,8Z,11Z))
Homo sapiens, Harmonizome dataset HMDB Metabolites of Enzymes

Link: http://www.hmdb.ca/metabolites/HMDB09965
Set type: metabolite
Association: protein-metabolite associations by manual literature curation
Measurement: association by literature curation

Genes (80):
- ATP10A (ATPase phospholipid transporting 10A (putative))
- PLCXD2 (phosphatidylinositol specific phospholipase C X domain containing 2)
- PIP4P1 (phosphatidylinositol-4,5-bisphosphate 4-phosphatase 1)
- PLCXD3 (phosphatidylinositol specific phospholipase C X domain containing 3)
- PTEN (phosphatase and tensin homolog)
- ATP8A1 (ATPase phospholipid transporting 8A1)
- PISD (phosphatidylserine decarboxylase)
- ATP8B3 (ATPase phospholipid transporting 8B3)
- PIP4P2 (phosphatidylinositol-4,5-bisphosphate 4-phosphatase 2)
- PLEKHA8 (pleckstrin homology domain containing A8)
- PIK3CG (phosphatidylinositol-4,5-bisphosphate 3-kinase catalytic subunit gamma)
- PIGS (phosphatidylinositol glycan anchor biosynthesis class S)
- PIGX (phosphatidylinositol glycan anchor biosynthesis class X)
- ASAP1 (ArfGAP with SH3 domain, ankyrin repeat and PH domain 1)
- ATP10B (ATPase phospholipid transporting 10B (putative))
- PLCG2 (phospholipase C gamma 2)
- PIGA (phosphatidylinositol glycan anchor biosynthesis class A)
- PITPNM3 (PITPNM family member 3)
- PLCH1 (phospholipase C eta 1)
- PLSCR3 (phospholipid scramblase 3)
- INPPL1 (inositol polyphosphate phosphatase like 1)
- PIGL (phosphatidylinositol glycan anchor biosynthesis class L)
- PIGY (phosphatidylinositol glycan anchor biosynthesis class Y)
- PREX1 (phosphatidylinositol-3,4,5-trisphosphate dependent Rac exchange factor 1)
- PLCB3 (phospholipase C beta 3)
- PLCH2 (phospholipase C eta 2)
- PIK3C3 (phosphatidylinositol 3-kinase catalytic subunit type 3)
- PITPNA (phosphatidylinositol transfer protein alpha)
- PIGB (phosphatidylinositol glycan anchor biosynthesis class B)
- PITPNM1 (phosphatidylinositol transfer protein membrane associated 1)
- PIGT (phosphatidylinositol glycan anchor biosynthesis class T)
- PIK3CD (phosphatidylinositol-4,5-bisphosphate 3-kinase catalytic subunit delta)
- ATP11C (ATPase phospholipid transporting 11C (ATP11C blood group))
- ATP8B4 (ATPase phospholipid transporting 8B4 (putative))
- PIGH (phosphatidylinositol glycan anchor biosynthesis class H)
- CAVIN2 (caveolae associated protein 2)
- PLTP (phospholipid transfer protein)
- INPP5D (inositol polyphosphate-5-phosphatase D)
- ATP11A (ATPase phospholipid transporting 11A)
- PLCB2 (phospholipase C beta 2)
- PLCZ1 (phospholipase C zeta 1)
- PITPNM2 (phosphatidylinositol transfer protein membrane associated 2)
- PITPNC1 (phosphatidylinositol transfer protein cytoplasmic 1)
- PIGZ (phosphatidylinositol glycan anchor biosynthesis class Z (Gwada blood group))
- PTDSS2 (phosphatidylserine synthase 2)
- PIGO (phosphatidylinositol glycan anchor biosynthesis class O)
- PIGM (phosphatidylinositol glycan anchor biosynthesis class M)
- PIGC (phosphatidylinositol glycan anchor biosynthesis class C)
- ATP8B2 (ATPase phospholipid transporting 8B2)
- PLSCR5 (phospholipid scramblase family member 5)
- ATP11B (ATPase phospholipid transporting 11B (putative))
- PLSCR2 (phospholipid scramblase 2)
- PIGN (phosphatidylinositol glycan anchor biosynthesis class N)
- PLCE1 (phospholipase C epsilon 1)
- PLSCR4 (phospholipid scramblase 4)
- PIK3CB (phosphatidylinositol-4,5-bisphosphate 3-kinase catalytic subunit beta)
- PIK3CA (phosphatidylinositol-4,5-bisphosphate 3-kinase catalytic subunit alpha)
- ATP8A2 (ATPase phospholipid transporting 8A2)
- TPTE2 (transmembrane phosphoinositide 3-phosphatase and tensin homolog 2)
- PLCG1 (phospholipase C gamma 1)
- PIGW (phosphatidylinositol glycan anchor biosynthesis class W)
- PITPNB (phosphatidylinositol transfer protein beta)
- PLSCR1 (phospholipid scramblase 1)
- ATP8B1 (ATPase phospholipid transporting 8B1)
- PLCD3 (phospholipase C delta 3)
- ATP10D (ATPase phospholipid transporting 10D (putative))
- PLCD4 (phospholipase C delta 4)
- PTDSS1 (phosphatidylserine synthase 1)
- ACAP1 (ArfGAP with coiled-coil, ankyrin repeat and PH domains 1)
- PLCB1 (phospholipase C beta 1)
- PIGU (phosphatidylinositol glycan anchor biosynthesis class U)
- PIGG (phosphatidylinositol glycan anchor biosynthesis class G (EMM blood group))
- PLCXD1 (phosphatidylinositol specific phospholipase C X domain containing 1)
- ATP9A (ATPase phospholipid transporting 9A)
- PLCB4 (phospholipase C beta 4)
- PLCD1 (phospholipase C delta 1)
- PIGV (phosphatidylinositol glycan anchor biosynthesis class V)
- PIGF (phosphatidylinositol glycan anchor biosynthesis class F)
- PLA1A (phospholipase A1 member A)
- PIGQ (phosphatidylinositol glycan anchor biosynthesis class Q)
